# fatty acid omega-1 hydroxylase activity

Organism: Bos taurus
Source: Gene Ontology annotations
Aspect: molecular function
Evidence codes: IEA electronic annotation

Catalysis of the reaction: an (omega-1)-ethyl fatty acid + O2 + reduced [NADPH--hemoprotein reductase] = an (omega-1)-hydroxy fatty acid + H+ + H2O + oxidized [NADPH--hemoprotein reductase].

Genes annotated directly (2):
- CYP2E1 (cytochrome P450 family 2 subfamily E member 1): enables, IEA
- CYP2U1 (cytochrome P450 family 2 subfamily U member 1): enables, IEA

Further genes annotated to more specific terms (2):
CYP1A1, CYP4B1

Identifier: GO:0120502
Parent terms: is a oxidoreductase activity, acting on paired donors, with incorporation or reduction of molecular oxygen, reduced flavin or flavoprotein as one donor, and incorporation of one atom of oxygen
Child terms with annotated genes: long-chain fatty acid omega-1 hydroxylase activity (1); medium-chain fatty acid omega-1 hydroxylase activity (1)
